TUG1
Homo sapiens, miEAA, NPInter mature

microRNAs (181):
hsa-miR-103a-2-5p, hsa-miR-106a-3p, hsa-miR-106b-3p, hsa-miR-1224-3p, hsa-miR-1244, hsa-miR-1261, hsa-miR-129-5p, hsa-miR-1298-5p, hsa-miR-1299, hsa-miR-130a-3p, hsa-miR-130b-3p, hsa-miR-132-3p, hsa-miR-135b-5p, hsa-miR-138-1-3p, hsa-miR-138-2-3p, hsa-miR-140-3p, hsa-miR-141-3p, hsa-miR-142-3p, hsa-miR-144-3p, hsa-miR-145-3p, hsa-miR-147b-3p, hsa-miR-149-3p, hsa-miR-151a-3p, hsa-miR-151b, hsa-miR-152-3p,
hsa-miR-153-3p, hsa-miR-154-3p, hsa-miR-15b-5p, hsa-miR-16-1-3p, hsa-miR-181b-3p, hsa-miR-186-3p, hsa-miR-18a-3p, hsa-miR-18b-5p, hsa-miR-190a-5p, hsa-miR-190b-5p, hsa-miR-1915-3p, hsa-miR-192-3p, hsa-miR-193b-3p, hsa-miR-195-3p, hsa-miR-196b-3p, hsa-miR-199a-3p, hsa-miR-199a-5p, hsa-miR-199b-3p, hsa-miR-199b-5p, hsa-miR-200a-5p, hsa-miR-205-5p, hsa-miR-208b-3p, hsa-miR-20b-3p, hsa-miR-21-3p, hsa-miR-212-5p,
hsa-miR-214-3p, hsa-miR-215-5p, hsa-miR-216a-3p, hsa-miR-219a-5p, hsa-miR-22-3p, hsa-miR-221-3p, hsa-miR-223-3p, hsa-miR-224-5p, hsa-miR-23a-3p, hsa-miR-23b-3p, hsa-miR-23c, hsa-miR-25-3p, hsa-miR-28-3p, hsa-miR-299-3p, hsa-miR-29a-5p, hsa-miR-29b-2-5p, hsa-miR-300, hsa-miR-301a-3p, hsa-miR-301b-3p, hsa-miR-3064-3p, hsa-miR-31-5p, hsa-miR-3120-3p, hsa-miR-3129-5p, hsa-miR-3132, hsa-miR-3142,
hsa-miR-3167, hsa-miR-3184-3p, hsa-miR-3192-5p, hsa-miR-3197, hsa-miR-320b, hsa-miR-320c, hsa-miR-320d, hsa-miR-326, hsa-miR-328-3p, hsa-miR-330-3p, hsa-miR-335-3p, hsa-miR-338-3p, hsa-miR-33a-3p, hsa-miR-33b-3p, hsa-miR-340-5p, hsa-miR-34a-3p, hsa-miR-34b-3p, hsa-miR-34c-5p, hsa-miR-3529-5p, hsa-miR-362-5p, hsa-miR-363-5p, hsa-miR-365a-3p, hsa-miR-365b-3p, hsa-miR-3666, hsa-miR-367-3p,
hsa-miR-3681-3p, hsa-miR-370-3p, hsa-miR-371a-3p, hsa-miR-374c-5p, hsa-miR-375-3p, hsa-miR-376a-3p, hsa-miR-376b-3p, hsa-miR-379-3p, hsa-miR-381-3p, hsa-miR-382-5p, hsa-miR-384, hsa-miR-409-5p, hsa-miR-410-3p, hsa-miR-424-5p, hsa-miR-425-5p, hsa-miR-4251, hsa-miR-4261, hsa-miR-4262, hsa-miR-4273, hsa-miR-429, hsa-miR-4295, hsa-miR-433-3p, hsa-miR-4429, hsa-miR-4458, hsa-miR-449a,
hsa-miR-449b-3p, hsa-miR-4500, hsa-miR-452-3p, hsa-miR-454-3p, hsa-miR-455-3p, hsa-miR-4644, hsa-miR-4676-3p, hsa-miR-4735-5p, hsa-miR-4782-5p, hsa-miR-485-3p, hsa-miR-486-3p, hsa-miR-487a-3p, hsa-miR-488-3p, hsa-miR-490-3p, hsa-miR-493-5p, hsa-miR-494-3p, hsa-miR-495-3p, hsa-miR-497-3p, hsa-miR-499a-3p, hsa-miR-500b-5p, hsa-miR-503-3p, hsa-miR-505-3p, hsa-miR-5195-3p, hsa-miR-519d-3p, hsa-miR-520f-3p,
hsa-miR-526b-3p, hsa-miR-532-3p, hsa-miR-539-3p, hsa-miR-542-3p, hsa-miR-543, hsa-miR-545-3p, hsa-miR-5590-3p, hsa-miR-5688, hsa-miR-582-3p, hsa-miR-590-3p, hsa-miR-612, hsa-miR-613, hsa-miR-626, hsa-miR-6504-3p, hsa-miR-655-3p, hsa-miR-664a-3p, hsa-miR-6835-3p, hsa-miR-6884-5p, hsa-miR-7-2-3p, hsa-miR-708-3p, hsa-miR-758-3p, hsa-miR-760, hsa-miR-876-5p, hsa-miR-877-3p, hsa-miR-892c-3p,
hsa-miR-9-3p, hsa-miR-9-5p, hsa-miR-92a-1-5p, hsa-miR-92b-3p, hsa-miR-93-3p, hsa-miR-96-3p
